Organism: Homo sapiens
Source: Probes & Drugs

Targets (4):
- CYP2C9 (cytochrome P450 family 2 subfamily C member 9): biochemical pActivity 7.4
- CYP3A4 (cytochrome P450 family 3 subfamily A member 4): biochemical pActivity 4.6
- CYP2C19 (cytochrome P450 family 2 subfamily C member 19): biochemical pActivity 4.9
- CYP1A2 (cytochrome P450 family 1 subfamily A member 2): biochemical pActivity 4.85

Compound: PD228915
